Organism: Homo sapiens
Source: LncTarD

Positively regulated targets (1):
- SIRT1 (sirtuin 1): Type 2 diabetes mellitus, ceRNA(miR-34a), cell injury(+);apoptosis process(+); PMID 31737170

Regulator (lncRNA or gene): LEGLTBC
